# pore-forming activity

Organism: Drosophila melanogaster
Source: Gene Ontology annotations
Aspect: molecular function
Evidence codes: IEA electronic annotation

An activity in which a protein is inserted into the membrane of another cell where it forms transmembrane pores. Pores disrupts the integrity of the cell membrane, resulting in deregulated ion homeostasis, cellular dysfunction, and can result in cell death.

Genes annotated directly (1):
- CG4615 (uncharacterized protein): enables, IEA

Identifier: GO:0140911
Synonyms: pore forming activity
Parent terms: is a molecular_function
